ErbR-1 iModulon
Pseudomonas aeruginosa PAO1, iModulonDB, dataset precise364

Regulator: LldR or ErbR
Function: Pyrroloquinoline quinone biosynthesis
Category: Amino Acid and Nucleotide Biosynthesis
Overlap with the known regulon: precision 18%, recall 53%
Method: independent component analysis of an RNA expression compendium
Expression variance explained: 0.59%

Member genes:
- pntAB (PA0195.1): NAD(P) transhydrogenase subunit alpha [Energy production and conversion]
- mdcA (PA0208): malonate decarboxylase subunit alpha [Lipid transport and metabolism]
- glcB (PA0482): malate synthase G [Energy production and conversion]
- PA0483: acetyltransferase [Transcription]
- PA0742: hypothetical protein [Inorganic ion transport and metabolism]
- PA0789: amino acid permease [Amino acid transport and metabolism]
- PA0797: transcriptional regulator [Transcription]
- acsA (PA0887): acetyl-CoA synthetase [Lipid transport and metabolism]
- PA1333: hypothetical protein
- PA1507: transporter [Nucleotide transport and metabolism]
- erbR (PA1978): glycerol metabolism activator [Transcription]
- pqqB (PA1986): coenzyme PQQ synthesis protein B [Function unknown]
- pqqC (PA1987): pyrroloquinoline-quinone synthase [Coenzyme transport and metabolism]
- pqqD (PA1988): coenzyme PQQ synthesis protein D [Function unknown]
- pqqE (PA1989): coenzyme PQQ synthesis protein E [Coenzyme transport and metabolism]
- pqqH (PA1990): peptidase [Amino acid transport and metabolism]
- idh (PA2624): isocitrate dehydrogenase [Energy production and conversion]
- PA2679: hypothetical protein [Secondary metabolites biosynthesis, transport, and catabolism]
- PA2746a: hypothetical protein
- PA3038: porin [Function unknown]
- PA3231: hypothetical protein [Function unknown]
- PA3232: DNA polymerase III subunit epsilon [Replication, recombination and repair]
- PA3233: hypothetical protein [Signal transduction mechanisms]
- PA3234: acetate permease [Function unknown]
- PA3235: hypothetical protein [Function unknown]
- PA3270: hypothetical protein [Translation, ribosomal structure and biogenesis]
- PA3271: two-component sensor [Signal transduction mechanisms]
- PA3303a: hypothetical protein [Function unknown]
- PA3568: propionyl-CoA synthetase [Lipid transport and metabolism]
- PA3614: hypothetical protein [Translation, ribosomal structure and biogenesis]
- PA4198: acyl-CoA synthetase [Lipid transport and metabolism]
- PA4289: transporter [Inorganic ion transport and metabolism]
- PA4290: chemotaxis transducer [Cell motility]
- PA4605: hypothetical protein [Function unknown]
- PA4606: hypothetical protein [Signal transduction mechanisms]
- mqoB (PA4640): malate:quinone oxidoreductase [Energy production and conversion]
- lldP (PA4770): L-lactate permease [Energy production and conversion]
- lldD (PA4771): L-lactate dehydrogenase [Energy production and conversion]
- PA4772: ferredoxin [Energy production and conversion]
- fdnG (PA4812): formate dehydrogenase-O major subunit [Energy production and conversion]
- PA5046: malic enzyme [Energy production and conversion]
- dguR (PA5085): transcriptional regulator [Transcription]
- argA (PA5204): N-acetylglutamate synthase [Amino acid transport and metabolism]
- PA5445: coenzyme A transferase [Energy production and conversion]
